Hyperesthesia
Homo sapiens, DisGeNET, all sources

UMLS: C0020453
Class: Sign or Symptom

Score 0.3 or more (1):
KNG1

Score 0.1 to 0.3 (2):
COL1A1, ATL1

Score below 0.1, mostly text-mined (3):
CSF1R HTR7 PLXNA3
